GO term: G protein-coupled adenosine receptor activity
Species: Sus scrofa
Database: Gene Ontology annotations
Description: Combining with adenosine and transmitting the signal across the membrane by activating an associated G-protein; promotes the exchange of GDP for GTP on the alpha subunit of a heterotrimeric G-protein complex.
Identifier: GO:0001609
Synonyms: adenosine receptor activity, G protein coupled; adenosine receptor activity, G-protein coupled; G protein coupled adenosine receptor activity; G-protein coupled adenosine receptor activity; P1 receptor
Parent terms: is a G protein-coupled receptor activity
Aspect: molecular function
Evidence codes: IBA biological aspect of ancestor; IEA electronic annotation

Genes annotated directly (2):
- GPR88 (G protein-coupled receptor 88): enables, IBA
- P2RY12 (purinergic receptor P2Y12): enables, IEA

Genes annotated directly: enables, IEA; IBA (4):
- ADORA1 (adenosine A1 receptor)
- ADORA2A (adenosine A2a receptor)
- ADORA2B (adenosine A2b receptor)
- TMIGD3 (transmembrane and immunoglobulin domain containing 3)
